microRNA set: CUCUACU
Species: Mus musculus
Database: miEAA, miRBase Seed family mature

microRNAs (1):
- mmu-miR-6913-3p
